Organism: Homo sapiens
Source: Harmonizome dataset InterPro Predicted Protein Domain Annotations
Set type: protein domain
Association: protein-protein domain associations by sequence similarity to domain signatures
Measurement: association by computational motif search

Genes (48):
ANP32CP ANP32E CEP72 CFAP410 CIITA CPN2 ERBIN FLII LRIG3 LRIT2 LRR1 LRRC1 LRRC10 LRRC15 LRRC18 LRRC2 LRRC25 LRRC30 LRRC40 LRRC47 LRRC49 LRRC56 LRRC57 LRRC58 LRRC61
LRRC69 LRRC7 LRRC8A LRRC8D LRRC8E LRRCC1 LRRD1 LRRIQ1 LRRIQ3 LRRIQ4 LRRK1 LRRK2 LRRTM2 LRSAM1 NLRC5 OMG PPP1R42 PPP1R7 RSU1 SCRIB SHOC2 SLIT1 TLR4

Set: Leucine rich repeat 4
Link: https://www.ebi.ac.uk/interpro/entry/IPR025875
